Organism: Saccharomyces cerevisiae S288C
Source: Saccharomyces Genome Database phenotype annotations

Genes whose perturbation gives this phenotype (1):
- TLD1 (triglyceride-associated lipolysis regulator TLD1): overexpression, classical genetics, reduced cell death (PI-positive cells) in the null mutant treated with AmB and CAS compared to wt PMID:39245192

Phenotype: cell death: decreased (amphotericin B | caspofungin)
Parent terms: is a cell death: decreased
